Organism: Rattus norvegicus
Source: Alliance of Genome Resources disease annotations
Evidence codes: IDA direct assay; IEA electronic annotation; IEP expression pattern; IMP mutant phenotype

Associated genes (83):
- Duox2 (dual oxidase 2): marker via orthology, IEA based on DUOX2 (Hsa)
- Il17f (interleukin 17F): marker, IEP PMID:32202709
- Alox12 (arachidonate 12-lipoxygenase, 12S type): marker via orthology, IEA based on ALOX12 (Hsa)
- Cdkn1a (cyclin-dependent kinase inhibitor 1A): marker via orthology, IEA based on CDKN1A (Hsa)
- Icam1 (intercellular adhesion molecule 1): marker, IEP PMID:20584104
- Alpi (alkaline phosphatase, intestinal): marker via orthology, IEA based on ALPI (Hsa)
- Ptger4 (prostaglandin E receptor 4): implicated via orthology, IEA based on PTGER4 (Hsa)
- Sell (selectin L): implicated via orthology, IEA based on SELL (Hsa)
- Fcgr2al1 (Fc gamma receptor 2A like 1): implicated via orthology, IEA based on FCGR2A (Hsa)
- Ccl7 (C-C motif chemokine ligand 7): marker via orthology, IEA based on CCL7 (Hsa)
- Faslg (Fas ligand): marker, IEP PMID:30122878
- Hnmt (histamine N-methyltransferase): marker via orthology, IEA based on HNMT (Hsa)
- Kdr (kinase insert domain receptor): marker via orthology, IEA based on KDR (Hsa)
- Abcb1a (ATP binding cassette subfamily B member 1A): implicated via orthology, IEA based on ABCB1 (Hsa)
- RT1-B (RT1 class II, locus B): implicated via orthology, IEA based on HLA-DQB1 (Hsa)
- Vipr1 (vasoactive intestinal peptide receptor 1): marker via orthology, IEA based on VIPR1 (Hsa)
- Fcgr2a (Fc gamma receptor 2A): implicated via orthology, IEA based on FCGR2A (Hsa)
- Muc2 (mucin 2, oligomeric mucus/gel-forming): marker, IEP PMID:12870797
- Gc (vitamin D binding protein): implicated via orthology, IEA based on GC (Hsa)
- Il1b (interleukin 1 beta): marker, IEP PMID:24812904
- Mmp1 (matrix metallopeptidase 1): implicated, IDA PMID:18837084
- Adrb2 (adrenoceptor beta 2): marker, IEP PMID:22772914
- Igf2 (insulin-like growth factor 2): marker via orthology, IEA based on IGF2 (Hsa)
- Thbd (thrombomodulin): marker via orthology, IEA based on THBD (Hsa)
- Chrna7 (cholinergic receptor nicotinic alpha 7 subunit): marker via orthology, IEA based on CHRNA7 (Hsa)
- Fgf7 (fibroblast growth factor 7): marker via orthology, IEA based on FGF7 (Hsa)
- Rhoa (ras homolog family member A): implicated via orthology, IEA based on RHO1 (Sce)
- Ccl20 (C-C motif chemokine ligand 20): marker, IEP PMID:21887805
- Ccr3 (C-C motif chemokine receptor 3): marker via orthology, IEA based on CCR3 (Hsa)
- Il1rn (interleukin 1 receptor antagonist): implicated via orthology, IEA based on IL1RN (Hsa)
- Mir31 (microRNA 31): marker via orthology, IEA based on MIR31 (Hsa)
- Tnfaip3 (TNF alpha induced protein 3): marker via orthology, IEA based on TNFAIP3 (Hsa)
- Gstm2 (glutathione S-transferase mu 2): implicated via orthology, IEA based on GSTM1 (Hsa)
- Rhoc (ras homolog family member C): implicated via orthology, IEA based on RHO1 (Sce)
- Rhoal1 (ras homolog family member A like 1): implicated via orthology, IEA based on RHO1 (Sce)
- Ptgs2 (prostaglandin-endoperoxide synthase 2): implicated, IMP PMID:17429720
- Abcb1b (ATP-binding cassette, sub-family B member 1B): implicated via orthology, IEA based on ABCB1 (Hsa)
- F2 (coagulation factor II, thrombin): marker via orthology, IEA based on F2 (Hsa)
- Rhob (ras homolog family member B): implicated via orthology, IEA based on RHO1 (Sce)
- Selp (selectin P): marker via orthology, IEA based on SELP (Hsa)
- Btnl2 (butyrophilin-like 2): implicated via orthology, IEA based on BTNL2 (Hsa)
- Mtrr (5-methyltetrahydrofolate-homocysteine methyltransferase reductase): implicated via orthology, IEA based on MTRR (Hsa)
- Npsr1 (neuropeptide S receptor 1): implicated via orthology, IEA based on NPSR1 (Hsa)
- Brinp3 (BMP/retinoic acid inducible neural specific 3): marker via orthology, IEA based on BRINP3 (Hsa)
- Pon1 (paraoxonase 1): marker via orthology, IEA based on PON1 (Hsa)
- Il33 (interleukin 33): marker via orthology, IEA based on IL33 (Hsa)
- Jak2 (Janus kinase 2): implicated via orthology, IEA based on JAK2 (Hsa)
- Tnf (tumor necrosis factor): marker via orthology, IEA based on TNF (Hsa) | marker, IEP PMID:24812904
- Cd40 (CD40 molecule): marker via orthology, IEA based on CD40 (Hsa)
- Adipoq (adiponectin, C1Q and collagen domain containing): marker via orthology, IEA based on ADIPOQ (Hsa)
- Rnd3 (Rho family GTPase 3): implicated via orthology, IEA based on RHO1 (Sce)
- Fas (Fas cell surface death receptor): marker, IEP PMID:30122878
- Gpx1 (glutathione peroxidase 1): marker via orthology, IEA based on GPX1 (Hsa)
- Slc11a1 (solute carrier family 11 member 1): implicated via orthology, IEA based on SLC11A1 (Hsa)
- Akp3 (alkaline phosphatase 3, intestine, not Mn requiring): marker via orthology, IEA based on ALPI (Hsa)
- Esr2 (estrogen receptor 2): marker via orthology, IEA based on ESR2 (Hsa)
- Vip (vasoactive intestinal peptide): marker via orthology, IEA based on VIP (Hsa)
- Pon3 (paraoxonase 3): marker via orthology, IEA based on PON3 (Hsa)
- Cxcr3 (C-X-C motif chemokine receptor 3): marker via orthology, IEA based on CXCR3 (Hsa)
- Htra1 (HtrA serine peptidase 1): marker via orthology, IEA based on HTRA1 (Hsa)
- Hspa4 (heat shock protein family A (Hsp70) member 4): marker via orthology, IEA based on HSPA4 (Hsa)
- Apln (apelin): marker via orthology, IEA based on APLN (Hsa)
- Ccl12 (C-C motif chemokine ligand 12): marker via orthology, IEA based on CCL7 (Hsa)
- Acsm3 (acyl-CoA synthetase medium-chain family member 3): marker via orthology, IEA based on ACSM3 (Hsa)
- RT1-Bb (RT1 class II, locus Bb): implicated via orthology, IEA based on HLA-DQB1 (Hsa)
- Aqp7 (aquaporin 7): marker via orthology, IEA based on AQP7 (Hsa)
- Col18a1 (collagen type XVIII alpha 1 chain): marker, IEP PMID:17011522
- Ephb2 (Eph receptor B2): implicated, IDA PMID:33722292
- Igf1r (insulin-like growth factor 1 receptor): marker via orthology, IEA based on IGF1R (Hsa)
- Apoa4 (apolipoprotein A4): implicated via orthology, IEA based on APOA4 (Hsa)
- Stat3 (signal transducer and activator of transcription 3): implicated via orthology, IEA based on STAT3 (Hsa)
- Gstt1 (glutathione S-transferase theta 1): implicated via orthology, IEA based on GSTT1 (Hsa)
- Ptgs1 (prostaglandin-endoperoxide synthase 1): implicated, IMP PMID:17429720
- Col1a1 (collagen type I alpha 1 chain): marker via orthology, IEA based on COL1A1 (Hsa)
- Cxcr4 (C-X-C motif chemokine receptor 4): marker via orthology, IEA based on CXCR4 (Hsa)
- Mir155 (microRNA 155): marker via orthology, IEA based on MIR155 (Hsa)
- Il23r (interleukin 23 receptor): implicated via orthology, IEA based on IL23R (Hsa)
- Vegfa (vascular endothelial growth factor A): marker via orthology, IEA based on VEGFA (Hsa)
- Gpx2 (glutathione peroxidase 2): marker via orthology, IEA based on GPX2 (Hsa)
- Gstm1 (glutathione S-transferase mu 1): implicated via orthology, IEA based on GSTM1 (Hsa)
- Il10 (interleukin 10): marker via orthology, IEA based on IL10 (Hsa)
- Col6a3 (collagen type VI alpha 3 chain): marker via orthology, IEA based on COL6A3 (Hsa)
- Cyp24a1 (cytochrome P450, family 24, subfamily a, polypeptide 1): implicated via orthology, IEA based on CYP24A1 (Hsa)

Disease: ulcerative colitis
A colitis that is predominantly confined to the mucosa located in colon and includes characteristic ulcers, or open sores.
Identifier: DOID:8577
Synonyms: colitis gravis; Idiopathic Proctocolitis; inflammatory bowel disease, ulcerative colitis type
Parent terms: is a autoimmune disease of gastrointestinal tract; is a colitis; is a primary immunodeficiency disease
